Organism: Sus scrofa
Source: Gene Ontology annotations
Aspect: biological process
Evidence codes: IEA electronic annotation

Genes annotated directly (2):
- ALOX5 (arachidonate 5-lipoxygenase): involved in, IEA
- EPS8 (EGFR pathway substrate 8, signaling adaptor): involved in, IEA

Further genes annotated to more specific terms (4):
CCL19, GPR183, TRPM2, TRPM4

GO term: dendritic cell migration
The movement of a dendritic cell within or between different tissues and organs of the body.
Identifier: GO:0036336
Parent terms: is a mononuclear cell migration
Child terms with annotated genes: dendritic cell chemotaxis (4)
